Gene list: ZNHIT6
Species: Homo sapiens
Database: Harmonizome dataset Pathway Commons Protein-Protein Interactions
Description: zinc finger, HIT-type containing 6.  (NCBI Entrez Gene Database, 54680)
Link: http://www.ncbi.nlm.nih.gov/gene/54680
Set type: interacting protein
Association: protein-protein associations from low-throughput or high-throughput protein-protein interaction data
Measurement: association by data aggregation

Genes (86):
BEND3, C1QBP, CHAMP1, COIL, CTPS1, CWC22, DDX21, DHX15, DHX30, DHX9, DKC1, ECPAS, ELAVL1, ETS1, FBL, GAR1, GATAD2B, GPATCH4, HNF4A, HNRNPA1, HNRNPF, HNRNPUL1, HNRNPUL2, INTS12, IPO5,
IRF2BPL, KIFC1, KPNA1, KPNA2, KPNA6, KPNB1, LARP7, LBR, MCM4, MDM2, MTHFD1, NHP2, NOLC1, NOP10, NOP56, NOP58, NUFIP1, PABPC1, PIH1D1, PINX1, PLAA, PLOD1, POLR3D, PRPF6, PWP2,
RNF168, RNF169, RNF4, RPL17, RRP9, RSL1D1, RUVBL1, RUVBL2, SART3, SIN3A, SIRT1, SLC3A2, SMAD2, SNRPB, SNRPD1, SNRPD2, SNRPD3, SNRPE, SNRPN, SNU13, SSB, SSRP1, SUMO1, SUMO2, TAF9,
TARDBP, TGS1, TSR1, UBA2, UBC, URB1, WDR43, WRAP53, ZBTB33, ZC3H11A, ZNHIT3
